ABalaaaala
Caenorhabditis elegans, Alliance of Genome Resources curated wild-type expression

embryonic cell

Identifier: WBbt:0005966
Parent terms: is a embryonic cell

Genes expressed here (2):
- elt-6 (Transcription factor elt-6): (Nematoda Life Stage, in situ reporter) PMID:11532911
- egl-18 (Putative transcription factor egl-18): (Nematoda Life Stage, in situ reporter) PMID:11532911
